# MICALL1

Organism: Homo sapiens
Source: miEAA, miRTarBase mature

microRNAs (17):
- hsa-miR-1301-3p
- hsa-miR-141-5p
- hsa-miR-3136-5p
- hsa-miR-378a-5p
- hsa-miR-423-3p
- hsa-miR-423-5p
- hsa-miR-4439
- hsa-miR-4513
- hsa-miR-4691-5p
- hsa-miR-5193
- hsa-miR-660-3p
- hsa-miR-6749-3p
- hsa-miR-6792-3p
- hsa-miR-6855-3p
- hsa-miR-6857-3p
- hsa-miR-7-5p
- hsa-miR-93-5p
